# PD228321

Organism: Homo sapiens
Source: Probes & Drugs

Targets (4):
- ALDH1A1 (aldehyde dehydrogenase 1 family member A1): biochemical pActivity 5.5
- CASP7 (caspase 7): biochemical pActivity 5.4
- HPGD (15-hydroxyprostaglandin dehydrogenase): biochemical pActivity 5.55
- KDM4E (lysine demethylase 4E): biochemical pActivity 6.15
